Organism: Homo sapiens
Source: Rat Genome Database disease ontology annotations
Further genes annotated only to more specific terms: 393
Evidence codes: EXP inferred from experiment; IAGP association of genotype and phenotype; IDA direct assay; IEP expression pattern; ISO sequence orthology

Genes annotated directly (78):
- COL3A1 (collagen type III alpha 1 chain): IAGP from ClinVar PMID:20301667
- KDM5C (lysine demethylase 5C): IAGP from ClinVar PMID:19826449
- MVK (mevalonate kinase): IAGP from ClinVar PMID:11313769
- MKS1 (MKS transition zone complex subunit 1): IAGP from ClinVar PMID:16415886
- CAMK2D (calcium/calmodulin dependent protein kinase II delta): IAGP from ClinVar PMID:25741868
- SLC6A8 (solute carrier family 6 member 8): IAGP from ClinVar PMID:25741868
- FOXG1 (forkhead box G1): IAGP from ClinVar PMID:19578037
- CHRNB2 (cholinergic receptor nicotinic beta 2 subunit): IAGP from ClinVar PMID:26467025
- EPG5 (ectopic P-granules 5 autophagy tethering factor): IAGP from ClinVar PMID:25741868
- MGME1 (mitochondrial genome maintenance exonuclease 1): IAGP from ClinVar PMID:25058219
- SUGCT (succinyl-CoA:glutarate-CoA transferase): IAGP from ClinVar PMID:18925613
- CHD7 (chromodomain helicase DNA binding protein 7): IAGP from ClinVar PMID:16155193
- FBN2 (fibrillin 2): IAGP from ClinVar PMID:24033266
- GBA1 (glucosylceramidase beta 1): IAGP from ClinVar PMID:10079102
- YARS2 (tyrosyl-tRNA synthetase 2): IAGP from ClinVar PMID:25741868
- SOS1 (SOS Ras/Rac guanine nucleotide exchange factor 1): IAGP from ClinVar PMID:25741868
- ACO2 (aconitase 2): IAGP from ClinVar; IAGP from ClinVar PMID:25741868
- PMP22 (peripheral myelin protein 22): IAGP from ClinVar PMID:26467025
- SPG7 (SPG7 matrix AAA peptidase subunit, paraplegin): IAGP from ClinVar PMID:16534102; IAGP from ClinVar PMID:25741868
- EP300 (EP300 lysine acetyltransferase): IAGP from ClinVar PMID:25741868
- OPA1 (OPA1 mitochondrial dynamin like GTPase): IAGP from ClinVar; IAGP from ClinVar PMID:11440988; IAGP from ClinVar PMID:17722006; 1 more
- KCNA2 (potassium voltage-gated channel subfamily A member 2): IAGP from ClinVar PMID:25741868
- ABCA4 (ATP binding cassette subfamily A member 4): IAGP from ClinVar PMID:10958763
- ACAD9 (acyl-CoA dehydrogenase family member 9): IAGP from ClinVar PMID:16199547; IAGP from ClinVar PMID:25741868
- CHD5 (chromodomain helicase DNA binding protein 5): IAGP from ClinVar PMID:25741868
- HEXB (hexosaminidase subunit beta): IAGP from ClinVar PMID:25741868
- MT-TL2 (mitochondrially encoded tRNA leucine 2 (CUN)): IAGP from ClinVar PMID:21882289
- ETFDH (electron transfer flavoprotein dehydrogenase): IAGP from ClinVar PMID:16510302
- NBAS (NBAS subunit of NRZ tethering complex): IAGP from ClinVar PMID:25741868
- AGER (advanced glycosylation end-product specific receptor): IEP PMID:19277685
- MT-TA (mitochondrially encoded tRNA alanine): IAGP from ClinVar PMID:16476954
- PTPN11 (protein tyrosine phosphatase non-receptor type 11): IAGP from ClinVar PMID:24451042
- ADAMTS10 (ADAM metallopeptidase with thrombospondin type 1 motif 10): ISO PMID:36216203
- POLR3A (RNA polymerase III subunit A): IAGP from ClinVar PMID:25741868
- MT-CO1 (mitochondrially encoded cytochrome c oxidase I): IAGP from ClinVar PMID:15647368
- OCA2 (OCA2 melanosomal transmembrane protein): IAGP from ClinVar PMID:10905897
- LETM1 (leucine zipper and EF-hand containing transmembrane protein 1): IAGP from ClinVar PMID:25741868
- PEX6 (peroxisomal biogenesis factor 6): IAGP from ClinVar PMID:15542397
- PAX6 (paired box 6): EXP from CTD PMID:12721955
- MT-ND1 (mitochondrially encoded NADH dehydrogenase 1): IAGP from ClinVar PMID:21144833
- MT-ATP6 (mitochondrially encoded ATP synthase 6): IAGP from ClinVar PMID:28027978
- ILDR1 (immunoglobulin like domain containing receptor 1): IAGP from ClinVar PMID:24033266
- BTD (biotinidase): IAGP from ClinVar PMID:10206677
- WFS1 (wolframin ER transmembrane glycoprotein): IAGP from ClinVar; IAGP from ClinVar PMID:10521293; IAGP from ClinVar PMID:28492532
- STK11 (serine/threonine kinase 11): IAGP from ClinVar PMID:25741868
- POLG (DNA polymerase gamma, catalytic subunit): IAGP from ClinVar PMID:15477547
- TPP1 (tripeptidyl peptidase 1): IAGP from ClinVar PMID:28492532
- MT-TL1 (mitochondrially encoded tRNA leucine 1 (UUA/G)): IAGP from ClinVar PMID:10799437
- EDN1 (endothelin 1): IDA PMID:18442442
- COL11A2 (collagen type XI alpha 2 chain): IAGP from ClinVar PMID:15922184
- EMC1 (ER membrane protein complex subunit 1): IAGP from ClinVar PMID:25741868
- MITF (melanocyte inducing transcription factor): IAGP from ClinVar PMID:10578055
- NF1 (neurofibromin 1): IAGP from ClinVar PMID:10712197
- STRA6 (signaling receptor and transporter of retinol STRA6): IAGP from ClinVar PMID:19839040
- PTCH1 (patched 1): IAGP from ClinVar PMID:25637381
- MPO (myeloperoxidase): IAGP from ClinVar PMID:15108282
- CC2D1A (coiled-coil and C2 domain containing 1A): IAGP from ClinVar PMID:25741868
- MECR (mitochondrial trans-2-enoyl-CoA reductase): IAGP from ClinVar PMID:17576681; IAGP from ClinVar PMID:25741868
- ALMS1 (ALMS1 centrosome and basal body associated protein): IAGP from ClinVar PMID:28492532
- MYLK (myosin light chain kinase): IAGP from ClinVar PMID:25741868
- GJB2 (gap junction protein beta 2): IAGP from ClinVar PMID:10376574
- CHD2 (chromodomain helicase DNA binding protein 2): IAGP from ClinVar; IAGP from ClinVar PMID:25741868
- TYR (tyrosinase): IAGP from ClinVar PMID:20861488
- POLD1 (DNA polymerase delta 1, catalytic subunit): IAGP from ClinVar PMID:25741868
- TNFRSF13B (TNF receptor superfamily member 13B): IAGP from ClinVar PMID:17697196
- RTN4IP1 (reticulon 4 interacting protein 1): IAGP from ClinVar PMID:25741868
- SCN4A (sodium voltage-gated channel alpha subunit 4): IAGP from ClinVar PMID:1310898
- ACADM (acyl-CoA dehydrogenase medium chain): IAGP from ClinVar PMID:11346377
- SCNN1B (sodium channel epithelial 1 subunit beta): IAGP from ClinVar PMID:25741868
- MYO7A (myosin VIIA): IAGP from ClinVar PMID:18181211
- MAU2 (MAU2 sister chromatid cohesion factor): IAGP from ClinVar PMID:25741868
- SHANK3 (SH3 and multiple ankyrin repeat domains 3): IAGP from ClinVar PMID:25188300
- WWOX (WW domain containing oxidoreductase): IAGP from ClinVar PMID:16199547
- AFG3L2 (AFG3 like matrix AAA peptidase subunit 2): IAGP from ClinVar; IAGP from ClinVar PMID:32219868
- CAMSAP1 (calmodulin regulated spectrin associated protein 1): IAGP from ClinVar PMID:25741868
- TUBB3 (tubulin beta 3 class III): IAGP from ClinVar PMID:25741868
- KIF1A (kinesin family member 1A): IAGP from ClinVar PMID:25265257; IAGP from ClinVar PMID:25741868
- NLRP3 (NLR family pyrin domain containing 3): IAGP from ClinVar PMID:11687797

Genes annotated directly: IAGP from ClinVar (20):
- SCN8A (sodium voltage-gated channel alpha subunit 8)
- MSTO1 (misato mitochondrial distribution and morphology regulator 1)
- MT-ND4 (mitochondrially encoded NADH dehydrogenase 4)
- PLS1 (plastin 1)
- MBD5 (methyl-CpG binding domain protein 5)
- GRIN2D (glutamate ionotropic receptor NMDA type subunit 2D)
- GATAD2B (GATA zinc finger domain containing 2B)
- SQSTM1 (sequestosome 1)
- GLI2 (GLI family zinc finger 2)
- DYRK1A (dual specificity tyrosine phosphorylation regulated kinase 1A)
- IFIH1 (interferon induced with helicase C domain 1)
- MT-CYB (mitochondrially encoded cytochrome b)
- LTBP4 (latent transforming growth factor beta binding protein 4)
- ASH1L (ASH1 like histone lysine methyltransferase)
- VPS13B (vacuolar protein sorting 13 homolog B)
- TCF4 (transcription factor 4)
- UCHL1 (ubiquitin C-terminal hydrolase L1)
- BCAP31 (B cell receptor associated protein 31)
- PRPS1 (phosphoribosyl pyrophosphate synthetase 1)
- HNRNPU (heterogeneous nuclear ribonucleoprotein U)

Disease: optic nerve disease
A cranial nerve disease that is located in the optic nerve.
Identifier: DOID:1891
Synonyms: cranial nerve II diseases; cranial nerve II disorder; disorder of the second nerve; Neural Optical Lesion; neural-optical lesions; Optic Disk Disorder
Parent terms: is a eye disease; is a cranial nerve disease
Child terms with annotated genes: bilateral optic nerve hypoplasia (1); anterior ischemic optic neuropathy (12); optic neuritis (49); low tension glaucoma (15); optic disk drusen (7); papilledema (8); optic nerve neoplasm (3); optic atrophy (305); Roifman-Chitayat Syndrome (2); Short Stature, Optic Nerve Atrophy, and Pelger-Huet Anomaly (1); Retinal Dystrophy, Optic Nerve Edema, Splenomegaly, Anhidrosis, and Migraine Headache Syndrome (1); Optic Nerve Injuries (53)
